# increased protein localization to double-strand break site

Organism: Schizosaccharomyces pombe
Source: PomBase single-locus phenotype annotations

A cell phenotype observed in the vegetative growth phase of the life cycle in which the localization of a protein to the region of a chromosome at which a DNA double-strand break has occurred is increased.

Genes whose perturbation gives this phenotype (4):
- mre11 (Mre11 nuclease): mre11delta (deletion, Chromatin immunoprecipitation experiment) PMID:21931565; mre11-W248R (amino_acid_mutation, Not assayed or wild type, Chromatin immunoprecipitation experiment) PMID:23080121; mre11-H134S (amino_acid_mutation, Not assayed or wild type, Co-immunoprecipitation experiment) PMID:21931565; 1 more
- htb1 (histone H2B Htb1): htb1-P102L (amino_acid_mutation, Not assayed or wild type, Chromatin immunoprecipitation experiment) PMID:38718864
- ctp1 (CtIP family endonuclease): ctp1delta (deletion, Chromatin immunoprecipitation experiment) PMID:21931565
- rad50 (DNA repair protein Rad50): rad50-I1192W (amino_acid_mutation, Not assayed or wild type, Chromatin immunoprecipitation experiment) PMID:29851556

Identifier: FYPO:0002475
Synonyms: increased protein localisation to double-strand break site; increased protein localization to double-strand break site during vegetative growth; increased protein localization to DSB site; increased protein localization to site of double-strand break
Parent terms: is a abnormal protein localization to double-strand break site
